Organism: Caenorhabditis elegans
Source: WormCat

Genes (85):
asfl-1, F20D6.9, hil-1, hil-2, hil-3, hil-4, hil-5, hil-6, hil-7, hil-8, his-1, his-10, his-11, his-12, his-13, his-14, his-15, his-16, his-17, his-18, his-19, his-2, his-20, his-21, his-22,
his-24, his-25, his-26, his-27, his-28, his-29, his-3, his-30, his-31, his-32, his-33, his-34, his-35, his-37, his-38, his-39, his-4, his-40, his-41, his-42, his-43, his-44, his-45, his-46, his-47,
his-48, his-49, his-5, his-50, his-51, his-52, his-53, his-54, his-55, his-56, his-57, his-58, his-59, his-6, his-60, his-61, his-62, his-63, his-64, his-65, his-66, his-67, his-68, his-69, his-7,
his-70, his-71, his-72, his-73, his-74, his-8, his-9, htas-1, htz-1, ZC155.2

Category: Transcription: chromatin structure: histone
